# Plasmacytoid Dendritic Cell Spleen Mouse

Organism: Mus musculus
Source: Enrichr library CellMarker 2024
Set type: marker genes of a cell type
Resource: http://bio-bigdata.hrbmu.edu.cn/CellMarker/

Genes (149):
- Dnajb9 (DnaJ heat shock protein family (Hsp40) member B9)
- Mapk3 (mitogen-activated protein kinase 3)
- Cd37 (CD37 antigen)
- Zeb2 (zinc finger E-box binding homeobox 2)
- Ano6 (anoctamin 6)
- Exoc2 (exocyst complex component 2)
- Syf2 (SYF2 homolog, RNA splicing factor (S. cerevisiae))
- Spns3 (SPNS lysolipid transporter 3, sphingosine-1-phosphate (putative))
- Ankrd13a (ankyrin repeat domain 13a)
- Rplp1 (ribosomal protein lateral stalk subunit P1)
- Me2 (malic enzyme 2, NAD(+)-dependent, mitochondrial)
- Bud23 (BUD23, rRNA methyltransferase and ribosome maturation factor)
- Tpgs1 (tubulin polyglutamylase complex subunit 1)
- Il10rb (interleukin 10 receptor, beta)
- Pkp3 (plakophilin 3)
- Dmac2 (distal membrane arm assembly complex 2)
- Khk (ketohexokinase)
- Coro7 (coronin 7)
- Ifi30 (interferon gamma inducible protein 30)
- Snrpd3 (small nuclear ribonucleoprotein D3)
- C1qc (complement component 1, q subcomponent, C chain)
- Atp2a3 (ATPase, Ca++ transporting, ubiquitous)
- Prkcb (protein kinase C, beta)
- Antkmt (adenine nucleotide translocase lysine methyltransferase)
- Rinl (Ras and Rab interactor-like)
- Eif4ebp1 (eukaryotic translation initiation factor 4E binding protein 1)
- Aif1 (allograft inflammatory factor 1)
- Gngt2 (guanine nucleotide binding protein (G protein), gamma transducing activity polypeptide 2)
- Eif3f (eukaryotic translation initiation factor 3, subunit F)
- Elof1 (ELF1 homolog, elongation factor 1)
- Rbm25 (RNA binding motif protein 25)
- Srp14 (signal recognition particle 14)
- Lrp1 (low density lipoprotein receptor-related protein 1)
- Zbtb7a (zinc finger and BTB domain containing 7a)
- Rps5 (ribosomal protein S5)
- Inpp4a (inositol polyphosphate-4-phosphatase, type I)
- Slc66a2 (solute carrier family 66 member 2)
- Cd68 (CD68 antigen)
- Haus8 (4HAUS augmin-like complex, subunit 8)
- Pkn1 (protein kinase N1)
- Sod1 (superoxide dismutase 1, soluble)
- Slc8b1 (solute carrier family 8 (sodium/lithium/calcium exchanger), member B1)
- Plxnb2 (plexin B2)
- Ms4a4a (membrane-spanning 4-domains, subfamily A, member 4A)
- Hmgn1 (high mobility group nucleosomal binding domain 1)
- Vac14 (Vac14 homolog (S. cerevisiae))
- Amh (anti-Mullerian hormone)
- Zcchc24 (zinc finger, CCHC domain containing 24)
- Pycr2 (pyrroline-5-carboxylate reductase family, member 2)
- Arl6ip4 (ADP-ribosylation factor-like 6 interacting protein 4)
- Ehbp1l1 (EH domain binding protein 1-like 1)
- Mcemp1 (mast cell expressed membrane protein 1)
- Hsd17b10 (hydroxysteroid (17-beta) dehydrogenase 10)
- Cdc42ep3 (CDC42 effector protein 3)
- Sfi1 (Sfi1 homolog, spindle assembly associated (yeast))
- Atp5if1 (ATP synthase inhibitory factor subunit 1)
- Usp48 (ubiquitin specific peptidase 48)
- Aprt (adenine phosphoribosyl transferase)
- Hint1 (histidine triad nucleotide binding protein 1)
- Hes1 (hes family bHLH transcription factor 1)
- Psen2 (presenilin 2)
- Senp6 (SUMO/sentrin specific peptidase 6)
- Snrpf (small nuclear ribonucleoprotein polypeptide F)
- Efcab14 (EF-hand calcium binding domain 14)
- Atp5f1c (ATP synthase F1 subunit gamma)
- Tfeb (transcription factor EB)
- Ncor1 (nuclear receptor co-repressor 1)
- Arhgef2 (Rho/Rac guanine nucleotide exchange factor 2)
- Pip5k1c (phosphatidylinositol-4-phosphate 5-kinase, type 1 gamma)
- Rpl18 (ribosomal protein L18)
- Atox1 (antioxidant 1 copper chaperone)
- Rxra (retinoid X receptor alpha)
- Chchd3 (coiled-coil-helix-coiled-coil-helix domain containing 3)
- Rps20 (ribosomal protein S20)
- Rps6 (ribosomal protein S6)
- Itgax (integrin alpha X)
- Rsrp1 (arginine/serine rich protein 1)
- Nudt3 (nudix hydrolase 3)
- Prkcd (protein kinase C, delta)
- Akr1a1 (aldo-keto reductase family 1, member A1)
- Ywhah (tyrosine 3-monooxygenase/tryptophan 5-monooxygenase activation protein, eta polypeptide)
- Creb3 (cAMP responsive element binding protein 3)
- Gusb (glucuronidase, beta)
- Mdh2 (malate dehydrogenase 2, NAD (mitochondrial))
- P4hb (prolyl 4-hydroxylase, beta polypeptide)
- F11r (F11 receptor)
- Tmem176a (transmembrane protein 176A)
- Nt5c (5',3'-nucleotidase, cytosolic)
- Ptcd2 (pentatricopeptide repeat domain 2)
- Plod3 (procollagen-lysine, 2-oxoglutarate 5-dioxygenase 3)
- Ip6k1 (inositol hexaphosphate kinase 1)
- Uqcc3 (ubiquinol-cytochrome c reductase complex assembly factor 3)
- Rasa3 (RAS p21 protein activator 3)
- Lamp1 (lysosomal-associated membrane protein 1)
- Rgs19 (regulator of G-protein signaling 19)
- Tspan14 (tetraspanin 14)
- Alas1 (aminolevulinic acid synthase 1)
- Rplp0 (ribosomal protein lateral stalk subunit P0)
- Sh3bp1 (SH3-domain binding protein 1)
- Ndufb8 (NADH:ubiquinone oxidoreductase subunit B8)
- Scamp4 (secretory carrier membrane protein 4)
- Rbbp7 (retinoblastoma binding protein 7, chromatin remodeling factor)
- Babam1 (BRISC and BRCA1 A complex member 1)
- Atp5mf (ATP synthase membrane subunit f)
- Slc44a2 (solute carrier family 44, member 2)
- Srebf1 (sterol regulatory element binding transcription factor 1)
- Rogdi (rogdi homolog)
- Plaur (plasminogen activator, urokinase receptor)
- Capns1 (calpain, small subunit 1)
- Tmem176b (transmembrane protein 176B)
- Ppp1r12c (protein phosphatase 1, regulatory subunit 12C)
- Fam32a (family with sequence similarity 32, member A)
- Gpx4 (glutathione peroxidase 4)
- C1qa (complement component 1, q subcomponent, alpha polypeptide)
- Itm2b (integral membrane protein 2B)
- Ndufa10 (NADH:ubiquinone oxidoreductase subunit A10)
- Idh2 (isocitrate dehydrogenase 2 (NADP+), mitochondrial)
- Mcm6 (minichromosome maintenance complex component 6)
- Coro1b (coronin, actin binding protein 1B)
- Sae1 (SUMO1 activating enzyme subunit 1)
- Art4 (ADP-ribosyltransferase 4)
- Rps26 (ribosomal protein S26)
- Rps3 (ribosomal protein S3)
- Gltp (glycolipid transfer protein)
- Rps15 (ribosomal protein S15)
- Cox14 (cytochrome c oxidase assembly protein 14)
- Chkb (choline kinase beta)
- Il12b (interleukin 12b)
- Slc29a3 (solute carrier family 29 (nucleoside transporters), member 3)
- Haao (3-hydroxyanthranilate 3,4-dioxygenase)
- Cd74 (CD74 antigen (invariant polypeptide of major histocompatibility complex, class II antigen-associated))
- Ndufa9 (NADH:ubiquinone oxidoreductase subunit A9)
- Dst (dystonin)
- Ssrp1 (structure specific recognition protein 1)
- Rps21 (ribosomal protein S21)
- Mrpl34 (mitochondrial ribosomal protein L34)
- Slc43a2 (solute carrier family 43, member 2)
- Bax (BCL2-associated X protein)
- Cstb (cystatin B)
- Rcc2 (regulator of chromosome condensation 2)
- Plxnd1 (plexin D1)
- Parp1 (poly (ADP-ribose) polymerase family, member 1)
- Psmc4 (proteasome (prosome, macropain) 26S subunit, ATPase, 4)
- Qdpr (quinoid dihydropteridine reductase)
- Ube2j1 (ubiquitin-conjugating enzyme E2J 1)
- Neurl1b (neuralized E3 ubiquitin protein ligase 1B)
- Map1lc3b (microtubule-associated protein 1 light chain 3 beta)
- Avpi1 (arginine vasopressin-induced 1)
- Wdr89 (WD repeat domain 89)
